microRNA set: RPL36AL
Species: Homo sapiens
Database: miEAA, NPInter mature

microRNAs (3):
- hsa-miR-130b-3p
- hsa-miR-324-3p
- hsa-miR-615-3p
